Gene set: PMC6145927-41467 2018 5729 MOESM6 ESM.xlsx-Chromatin Modifier Genesets-PAL PRMT5 TARGETS UP
Species: Homo sapiens
Database: Enrichr library Rummagene signatures
Study: PMC6145927
Set type: gene sets mined from supplementary tables of open-access papers
Resource: https://rummagene.com/

Labelled up (205):
ANAPC5, TUFM, ECHS1, PRIM2, MRPL18, STMN1, ABCG2, AHCY, DOCK7, SPCS2, NFIB, HAT1, HAUS6, PROS1, PKP4, WLS, ECT2, RBL1, SLC25A5, GAS2, SRSF6, PRELID1, U2AF2, PCDH7, SLC35A1,
GCAT, NCAM1, TACC3, GTF2I, WTAP, CPNE1, NUP88, RBM3, RRM1, CD34, KIF11, TGFBI, TMPO, GJA1, MRPL20, GSTZ1, CAVIN3, TOPBP1, MKI67, EMC6, TOMM5, NME1, HNRNPL, SART3, FKBP4,
POSTN, TRIP13, COPS3, FMR1, NONO, IRAK1, ST7, MRPL48, ANP32E, B9D1, HSPA4, RASA1, CDK4, TUBB2A, SPTSSA, CUEDC2, CLCN4, EHMT2, CTBP1, SNRPA, NDUFB8, MAP4, EMP3, PSMC3, IVD,
GUSB, MCM4, SLIRP, UHRF1, RHOJ, DTD1, HAS2, GSDME, H2AZ2, CHRAC1, GMNN, POLE2, RARS2, TARDBP, LOXL1, NNT, PCLAF, HELLS, ELOF1, AURKB, NDUFA13, CALM3, EVL, CKS2, ID2,
CETN3, SMARCE1, PTPRK, LARP7, NUP35, PTOV1, ARGLU1, KIF20A, STRAP, NR2F1, ANP32B, RSRP1, CKS1B, PSIP1, NDE1, CDC25C, PRIM1, VCAN, KIF23, TSEN34, PPP1R7, SETSIP, CXCL12, YWHAB, RCN2,
ARL2BP, RFC5, FOXG1, NDN, MARCKS, RXYLT1, TTK, SLC38A4, HYPK, MRPS21, FSTL1, PSMD6, PTN, MET, INTS8, PNP, INCENP, PPA2, CTPS2, SRSF1, HMGB2, CCNB2, NCBP2L, IGBP1, IPO4,
ZNF503, RCBTB1, UBE2M, P3H3, LUC7L3, ILF3, LSM3, CYP1B1, NR2F2, NFKB1, SFRP2, SF3A3, LSM2, CPT1A, CARM1, UBE2E3, PDCD6IP, CASP8AP2, PSMB5, AURKAIP1, IGBP1C, SLBP, RPA2, CD99, ECH1,
CSTF3, NCBP2, CFDP1, NAA38, H2AX, CAPG, COL6A2, JPT1, DNAJC13, PLAGL1, TIA1, KPNA2, C1R, CDC20, FIGNL1, NOP58, MCM2, ODC1, EIF4G2, NUP85, PKD2, CETN2, SRSF7, LAGE3, APEX1,
GAS1, RACGAP1, NFYC, PBRM1, SET
